# C4B

Organism: Homo sapiens
Source: Harmonizome dataset Pathway Commons Protein-Protein Interactions
Set type: interacting protein
Association: protein-protein associations from low-throughput or high-throughput protein-protein interaction data
Measurement: association by data aggregation

complement component 4B (Chido blood group). This gene encodes the basic form of complement factor 4, part of the classical activation pathway. The protein is expressed as a single chain precursor which is proteolytically cleaved into a trimer of alpha, beta, and gamma chains prior to secretion. The trimer provides a surface for interaction between the antigen-antibody complex and other complement components. The alpha chain may be cleaved to release C4 anaphylatoxin, a mediator of local inflammation. Deficiency of this protein is associated with systemic lupus erythematosus. This gene localizes to the major histocompatibility complex (MHC) class III region on chromosome 6. Varying haplotypes of this gene cluster exist, such that individuals may have 1, 2, or 3 copies of this gene. In addition, this gene exists as a long form and a short form due to the presence or absence of a 6.4 kb endogenous HERV-K retrovirus in intron 9. [provided by RefSeq, Jul 2008] (NCBI Entrez Gene Database, 721)

Genes (29):
C1QA C1QB C1QC C1R C1S C2 C3 C4A C5 CD46 CFI CR1 FCN1 FCN2 FCN3 IGHG1 IGHG2 IGHG3 IGHG4 IGKC IGKV1-5 IGKV4-1 IGLC1 IGLC2 IGLC3
IGLC6 MASP1 MASP2 MBL2

Link: http://www.ncbi.nlm.nih.gov/gene/721
